pancreas development (GO:0031016)
Homo sapiens, miEAA, GO Annotations indirect mature

microRNAs (176):
hsa-miR-1-3p, hsa-miR-1257, hsa-miR-4753-5p, hsa-miR-7515, hsa-miR-30e-3p, hsa-miR-4666a-5p, hsa-miR-144-5p, hsa-miR-193a-3p, hsa-miR-1277-5p, hsa-miR-137-3p, hsa-miR-519b-3p, hsa-miR-155-5p, hsa-miR-373-5p, hsa-miR-133b, hsa-miR-200c-3p, hsa-miR-433-3p, hsa-miR-217-5p, hsa-miR-92b-3p, hsa-miR-539-5p, hsa-miR-211-5p, hsa-miR-155-3p, hsa-miR-548u, hsa-miR-892b, hsa-miR-454-3p, hsa-miR-3190-5p,
hsa-miR-8081, hsa-miR-574-5p, hsa-miR-545-5p, hsa-miR-8063, hsa-miR-17-5p, hsa-miR-1305, hsa-miR-5006-3p, hsa-miR-139-5p, hsa-miR-644a, hsa-miR-20b-5p, hsa-miR-1298-5p, hsa-miR-128-3p, hsa-miR-5700, hsa-miR-297, hsa-miR-449a, hsa-miR-561-3p, hsa-miR-301b-3p, hsa-miR-3919, hsa-miR-520g-3p, hsa-miR-8083, hsa-miR-3938, hsa-miR-888-5p, hsa-miR-198, hsa-miR-324-5p, hsa-miR-7161-5p,
hsa-miR-670-5p, hsa-miR-93-5p, hsa-miR-92a-3p, hsa-miR-3613-3p, hsa-miR-20a-5p, hsa-miR-485-3p, hsa-miR-106b-5p, hsa-miR-223-5p, hsa-miR-4759, hsa-miR-1262, hsa-miR-218-5p, hsa-miR-513a-3p, hsa-miR-101-3p, hsa-miR-3117-3p, hsa-miR-489-3p, hsa-miR-505-3p, hsa-miR-539-3p, hsa-miR-6507-3p, hsa-miR-548f-5p, hsa-miR-206, hsa-miR-6867-5p, hsa-miR-30d-3p, hsa-miR-3924, hsa-miR-802, hsa-miR-449c-5p,
hsa-miR-4793-3p, hsa-miR-200b-3p, hsa-miR-4785, hsa-let-7d-5p, hsa-miR-320a-3p, hsa-miR-5011-5p, hsa-miR-513c-3p, hsa-miR-2681-5p, hsa-miR-384, hsa-miR-32-3p, hsa-miR-4432, hsa-miR-891b, hsa-miR-3169, hsa-miR-4717-5p, hsa-miR-651-5p, hsa-miR-27b-3p, hsa-miR-509-5p, hsa-miR-4755-5p, hsa-miR-548aw, hsa-miR-26a-1-3p, hsa-miR-1-5p, hsa-miR-548g-5p, hsa-miR-5589-3p, hsa-miR-130a-3p, hsa-miR-371b-5p,
hsa-miR-301a-3p, hsa-miR-409-3p, hsa-miR-340-5p, hsa-miR-519a-3p, hsa-miR-548x-5p, hsa-miR-3666, hsa-miR-30a-3p, hsa-miR-27a-3p, hsa-miR-148b-3p, hsa-miR-6768-3p, hsa-miR-4474-3p, hsa-miR-181a-5p, hsa-miR-34a-3p, hsa-miR-6736-5p, hsa-miR-335-5p, hsa-miR-877-5p, hsa-miR-5196-5p, hsa-miR-7159-5p, hsa-miR-421, hsa-miR-519c-3p, hsa-miR-3685, hsa-miR-449b-5p, hsa-miR-4698, hsa-miR-4295, hsa-miR-9500,
hsa-miR-4701-3p, hsa-miR-34b-3p, hsa-miR-410-3p, hsa-miR-148a-3p, hsa-miR-4787-3p, hsa-miR-4418, hsa-miR-1303, hsa-miR-34a-5p, hsa-miR-204-5p, hsa-miR-3973, hsa-miR-130b-3p, hsa-miR-4435, hsa-miR-31-5p, hsa-miR-144-3p, hsa-miR-509-3-5p, hsa-miR-34b-5p, hsa-miR-32-5p, hsa-miR-675-3p, hsa-miR-4501, hsa-miR-6807-3p, hsa-miR-1468-3p, hsa-miR-6832-3p, hsa-miR-425-5p, hsa-miR-616-5p, hsa-miR-196a-5p,
hsa-miR-34c-5p, hsa-miR-627-5p, hsa-miR-30a-5p, hsa-miR-4747-5p, hsa-miR-562, hsa-miR-190a-3p, hsa-miR-429, hsa-miR-4506, hsa-miR-466, hsa-miR-8070, hsa-miR-377-3p, hsa-miR-567, hsa-miR-106a-5p, hsa-miR-623, hsa-miR-3606-3p, hsa-miR-526b-3p, hsa-miR-937-5p, hsa-miR-8485, hsa-miR-520h, hsa-miR-548aj-5p, hsa-miR-199a-3p, hsa-miR-23b-3p, hsa-miR-519d-3p, hsa-miR-193b-3p, hsa-miR-493-3p,
hsa-miR-5193
